# myosin phosphatase regulator activity (GO:0017020)

Organism: Homo sapiens
Source: miEAA, GO Annotations indirect mature

microRNAs (78):
hsa-let-7b-5p hsa-miR-1-3p hsa-miR-103a-3p hsa-miR-107 hsa-miR-1179 hsa-miR-1207-3p hsa-miR-1225-3p hsa-miR-1251-3p hsa-miR-1272 hsa-miR-1302 hsa-miR-1322 hsa-miR-147a hsa-miR-15a-5p hsa-miR-15b-5p hsa-miR-16-5p hsa-miR-187-5p hsa-miR-195-5p hsa-miR-223-5p hsa-miR-2392 hsa-miR-3065-3p hsa-miR-3122 hsa-miR-3152-3p hsa-miR-3200-5p hsa-miR-335-5p hsa-miR-34a-3p
hsa-miR-361-3p hsa-miR-3614-3p hsa-miR-3660 hsa-miR-3664-3p hsa-miR-3670 hsa-miR-3913-5p hsa-miR-3921 hsa-miR-3934-3p hsa-miR-424-5p hsa-miR-4298 hsa-miR-4310 hsa-miR-4455 hsa-miR-450a-1-3p hsa-miR-4526 hsa-miR-4530 hsa-miR-4648 hsa-miR-4653-5p hsa-miR-4682 hsa-miR-4710 hsa-miR-4747-5p hsa-miR-497-5p hsa-miR-501-5p hsa-miR-5089-5p hsa-miR-511-3p hsa-miR-5196-5p
hsa-miR-574-5p hsa-miR-581 hsa-miR-6165 hsa-miR-619-5p hsa-miR-624-3p hsa-miR-627-5p hsa-miR-6506-5p hsa-miR-6513-5p hsa-miR-6716-5p hsa-miR-6719-3p hsa-miR-6730-3p hsa-miR-6804-3p hsa-miR-6807-5p hsa-miR-6816-3p hsa-miR-6818-5p hsa-miR-6828-5p hsa-miR-6838-5p hsa-miR-6849-3p hsa-miR-6850-3p hsa-miR-6854-5p hsa-miR-6867-5p hsa-miR-7157-5p hsa-miR-7855-5p hsa-miR-7977 hsa-miR-8069
hsa-miR-873-5p hsa-miR-887-5p hsa-miR-924
